Organism: Rattus norvegicus
Source: Alliance of Genome Resources disease annotations
Evidence codes: IEA electronic annotation

Associated genes (1):
- Pjvk (pejvakin): implicated via orthology, IEA based on PJVK (Hsa), Pjvk (Mmu)

Disease: autosomal recessive nonsyndromic deafness 59
An autosomal recessive nonsyndromic deafness that is characterized by prelingual onset with severe to profound, stable hearing loss and has material basis in mutation in the DFNB59 gene on chromosome 2q31.
Identifier: DOID:0110511
Synonyms: autosomal recessive deafness 59; AUTOSOMAL RECESSIVE NONSYNDROMIC HEARING LOSS 59; DFNB59; PJVK-RELATED DISORDER
Parent terms: is a autosomal recessive nonsyndromic deafness
